Organism: Rattus norvegicus
Source: Reactome, Enrichment Map gene sets
Note: members projected from human orthologs

Genes (52):
Alyref, Casc3, Cdc40, Chtop, Clp1, Cpsf1, Cpsf2, Cpsf3, Cpsf4, Cpsf6, Cpsf7, Cstf1, Cstf2, Cstf2t, Cstf3, Ddx39a, Ddx39b, Dhx38, Eif4a3, Fip1l1, Fyttd1, Magoh, Magohb, Ncbp1, Ncbp2,
Nudt21, Pabpn1, Papola, Pcf11, Poldip3, Rbm8a, Rnps1, Sarnp, Slu7, Srrm1, Srsf1, Srsf11, Srsf2, Srsf3, Srsf5, Srsf7, Srsf9, Sympk, Thoc2, Thoc3, Thoc5, Thoc6, Thoc7, U2af1, U2af1l4,
U2af2, Upf3b

Pathway: mRNA 3'-end processing
Identifier: R-RNO-72187.1
